Compound: Questiomycin A
Species: Homo sapiens
Database: Probes & Drugs

Targets (15):
- MEN1 (menin 1): biochemical pActivity 4.55
- ALDH1A1 (aldehyde dehydrogenase 1 family member A1): biochemical pActivity 4.65
- ALPL (alkaline phosphatase, biomineralization associated): biochemical pActivity 4.13
- IAP: biochemical pActivity 4.14
- TGR: biochemical pActivity 4.8
- L3MBTL1 (L3MBTL histone methyl-lysine binding protein 1): biochemical pActivity 4.8
- FFP: biochemical pActivity 4.65
- RAB9A (RAB9A, member RAS oncogene family): biochemical pActivity 5.35
- RECQL (RecQ like helicase): biochemical pActivity 4.4
- KMT2A (lysine methyltransferase 2A): biochemical pActivity 4.55
- MAPT (microtubule associated protein tau): biochemical pActivity 5.05
- POLB (DNA polymerase beta): biochemical pActivity 4.6
- KDM4E (lysine demethylase 4E): biochemical pActivity 4.9
- FBXO3 (F-box protein 3): biochemical pActivity 4.72
- ALPG (alkaline phosphatase, germ cell): biochemical pActivity 4.24
